# autolysosome membrane

Organism: Drosophila melanogaster
Source: Gene Ontology annotations
Aspect: cellular component
Evidence codes: EXP inferred from experiment; IDA direct assay; IEA electronic annotation

A lipid bilayer that surrounds an autolysosome, a single-membrane-bounded vesicle in which endogenous cellular material is degraded.

Genes annotated directly (4):
- Rab39 (Rab39): located in, IDA PMID:34638976
- Rab3-GAP (Rab3 GTPase activating protein): located in, EXP PMID:32248620; IEA
- Rab2 (Rab2): located in, IDA PMID:28483915; IEA
- Rab7 (Rab7): located in, EXP PMID:28483915; IEA

Identifier: GO:0120281
Parent terms: is a lysosomal membrane; part of autolysosome
